SG_xisD iModulon
Escherichia coli K-12 MG1655, iModulonDB, dataset precise815

Category: Unknown
Method: independent component analysis of an RNA expression compendium
Expression variance explained: 0.05%

Member genes:
- xisD (b4633): excisionase
